# Late Onset Neutropenia

Organism: Homo sapiens
Source: Harmonizome dataset DisGeNET Gene-Disease Associations
Set type: disease
Association: gene-disease associations curated from genetic association studies
Measurement: genetic association by data aggregation from genome-wide association and other genetic association studies

Genes (9):
- ANP32B (acidic nuclear phosphoprotein 32 family member B)
- C1QA (complement C1q A chain)
- CSF2 (colony stimulating factor 2)
- CSF3 (colony stimulating factor 3)
- DDIT3 (DNA damage inducible transcript 3)
- FCGR3A (Fc gamma receptor IIIa)
- IL6 (interleukin 6)
- TNFSF13 (TNF superfamily member 13)
- TNFSF13B (TNF superfamily member 13b)

Link: https://www.disgenet.org/browser/0/1/0/C3805247
